Irritation - emotion
Homo sapiens, Enrichr library DisGeNET

Set type: genes associated with a disease
Resource: https://www.disgenet.org

Genes (85):
- ABCC8 (ATP binding cassette subfamily C member 8)
- ACOX1 (acyl-CoA oxidase 1)
- AIFM1 (apoptosis inducing factor mitochondria associated 1)
- ALPL (alkaline phosphatase, biomineralization associated)
- AMT (aminomethyltransferase)
- AQP2 (aquaporin 2)
- ARG1 (arginase 1)
- ASAH1 (N-acylsphingosine amidohydrolase 1)
- ASL (argininosuccinate lyase)
- ASS1 (argininosuccinate synthase 1)
- ATP5F1A (ATP synthase F1 subunit alpha)
- AVP (arginine vasopressin)
- AVPR2 (arginine vasopressin receptor 2)
- C9orf72 (C9orf72-SMCR8 complex subunit)
- CHMP2B (charged multivesicular body protein 2B)
- CLN8 (CLN8 transmembrane ER and ERGIC protein)
- COG4 (component of oligomeric golgi complex 4)
- CPLX1 (complexin 1)
- CPOX (coproporphyrinogen oxidase)
- CPS1 (carbamoyl-phosphate synthase 1)
- CYP27B1 (cytochrome P450 family 27 subfamily B member 1)
- DDC (dopa decarboxylase)
- DNMT1 (DNA methyltransferase 1)
- EPCAM (epithelial cell adhesion molecule)
- FAN1 (FANCD2 and FANCI associated nuclease 1)
- FBP1 (fructose-bisphosphatase 1)
- GCDH (glutaryl-CoA dehydrogenase)
- GCH1 (GTP cyclohydrolase 1)
- GCSH (glycine cleavage system protein H)
- GLDC (glycine decarboxylase)
- GRN (granulin precursor)
- GYS2 (glycogen synthase 2)
- HLCS (holocarboxylase synthetase)
- IFIH1 (interferon induced with helicase C domain 1)
- ITPA (inosine triphosphatase)
- JPH3 (junctophilin 3)
- KRAS (KRas proto-oncogene, GTPase)
- MAPT (microtubule associated protein tau)
- MLH1 (mutL homolog 1)
- MLH3 (mutL homolog 3)
- MSH2 (mutS homolog 2)
- MSH6 (mutS homolog 6)
- NACC1 (nucleus accumbens associated 1)
- NDP (norrin cystine knot growth factor NDP)
- NSDHL (NAD(P) dependent 3-beta-hydroxysteroid dehydrogenase NSDHL)
- NTRK1 (neurotrophic receptor tyrosine kinase 1)
- OTC (ornithine transcarbamylase)
- PAH (phenylalanine hydroxylase)
- PIK3CA (phosphatidylinositol-4,5-bisphosphate 3-kinase catalytic subunit alpha)
- PMS1 (PMS1 homolog 1, mismatch repair system component)
- PMS2 (PMS1 homolog 2, mismatch repair system component)
- PPT1 (palmitoyl-protein thioesterase 1)
- PRF1 (perforin 1)
- PRNP (prion protein (Kanno blood group))
- PSEN1 (presenilin 1)
- PTS (6-pyruvoyltetrahydropterin synthase)
- QDPR (quinoid dihydropteridine reductase)
- SAMHD1 (SAM and HD domain containing deoxynucleoside triphosphate triphosphohydrolase 1)
- SEPSECS (Sep (O-phosphoserine) tRNA:Sec (selenocysteine) tRNA synthase)
- SLC16A2 (solute carrier family 16 member 2)
- SLC19A3 (solute carrier family 19 member 3)
- SLC1A4 (solute carrier family 1 member 4)
- SLC25A1 (solute carrier family 25 member 1)
- SLC25A19 (solute carrier family 25 member 19)
- SLC25A20 (solute carrier family 25 member 20)
- SLC39A4 (solute carrier family 39 member 4)
- SLC46A1 (solute carrier family 46 member 1)
- SMARCB1 (SWI/SNF related BAF chromatin remodeling complex subunit B1)
- SQSTM1 (sequestosome 1)
- ST3GAL5 (ST3 beta-galactoside alpha-2,3-sialyltransferase 5)
- SUCLA2 (succinate-CoA ligase ADP-forming subunit beta)
- TBC1D24 (TBC1 domain family member 24)
- TCN2 (transcobalamin 2)
- TGFBR2 (transforming growth factor beta receptor 2)
- TH (tyrosine hydroxylase)
- TK2 (thymidine kinase 2)
- TMEM106B (transmembrane protein 106B)
- TMEM237 (transmembrane protein 237)
- TP53 (tumor protein p53)
- TREM2 (triggering receptor expressed on myeloid cells 2)
- TYROBP (transmembrane immune signaling adaptor TYROBP)
- UBA5 (ubiquitin like modifier activating enzyme 5)
- VCP (valosin containing protein)
- VDR (vitamin D receptor)
- VPS53 (VPS53 subunit of GARP complex)
